Organism: Homo sapiens
Source: Harmonizome
Disease-gene interactions from manually curated literature

MYOPATHY, MYOFIBRILLAR, 4: LDB3
MYOPATHY, MYOFIBRILLAR, 6: BAG3
Cone Dystrophy 4: PDE6C
Cushing's symphalangism: NOG, GDF5
  An autosomal dominant disease that is characterized by ankylosis of the proximal interphalangeal joints, carpal and tarsal bone fusion, and conductive deafness. (Human Disease Ontology, DOID_0050788)
46, XY Sex Reversal 5: CBX2
Dermatitis, Occupational: NAT2, NAT1, ALDH2, HLA-DMA
Supranuclear Palsy, Progressive: MOBP, MAPT, STX6, EIF2AK3
Corneal Dystrophy, Fuchs Endothelial, 4: SLC4A11
Cardiomyopathy, Dilated, 1p: PLN
Hemochromatosis, Type 2B: HAMP
WARSAW BREAKAGE SYNDROME: DDX11
Chromosome 3, monosomy 3p25: CAV3, OXTR, SRGAP3
Carcinoma in Situ: PTGS2
Delirium, Dementia, Amnestic, Cognitive Disorders: INS
Cardiomyopathy, Dilated, 1J: EYA4
Inflammatory Bowel Disease 3: IBD3
Corneal Dystrophy, Posterior Polymorphous, 1: VSX1, COL8A2
Dermatitis, Atopic, 6: ATOD6
Leukodystrophy, Metachromatic: ARSA
Aneurysm, Intracranial Berry, 8: ANIB8
Nevi and Melanomas: BAP1
  disease cluster belonging to disease group cancer (Genetic Association Database)
Limb-girdle muscular dystrophy type 2A: CAPN3
Inflammatory Bowel Disease 2: IBD2
Generalized Epilepsy With Febrile Seizures Plus, Type 3: GABRG2
Hypoxia, Brain: ITPR2, ITPR1
Corneal Dystrophy, Fuchs Endothelial, 3: TCF4
Hay-Wells syndrome: TP63
  Ankyloblepharon-ectodermal defects-cleft lip/palate (AEC) syndrome is an ectodermal dysplasia syndrome (see this term) with defining features of ankyloblepharon filiforme adnatum (AFA), ectodermal abnormalities and a cleft lip and/or palate. (Orphanet Rare Disease Ontology, Orphanet_1071)
Palmoplantar Keratoderma, Nonepidermolytic: KRT1, KRT16
Diabetes Insipidus, Neurogenic: AVP
Hemochromatosis, type 3: TFR2
  Type 3 hemochromatosis is a form of rare hereditary hemochromatosis (HH) (see this term), a group of diseases characterized by excessive tissue iron deposition of genetic origin. (Orphanet Rare Disease Ontology, Orphanet_225123)

Collection: CTD Gene-Disease Associations
